GO term: L-phenylalanine biosynthetic process
Species: Escherichia coli K-12
Database: Gene Ontology annotations
Description: The chemical reactions and pathways resulting in the formation of L-phenylalanine, the L-enantiomer of 2-amino-3-phenylpropanoic acid, i.e. (2S)-2-amino-3-phenylpropanoic acid.
Identifier: GO:0009094
Synonyms: L-phenylalanine anabolism; L-phenylalanine biosynthesis; L-phenylalanine formation; L-phenylalanine synthesis
Parent terms: is a aromatic amino acid biosynthetic process; is a erythrose 4-phosphate/phosphoenolpyruvate family amino acid biosynthetic process
Aspect: biological process
Evidence codes: IBA biological aspect of ancestor; IDA direct assay; IEA electronic annotation; IGI genetic interaction; IMP mutant phenotype

Genes annotated directly (4):
- tyrB (tyrosine aminotransferase): involved in, IBA; IEA
- tyrA (fused chorismate mutase/prephenate dehydrogenase): acts upstream of or within, IDA PMID:7044424
- pheA (fused chorismate mutase/prephenate dehydratase): acts upstream of or within, IMP PMID:7030214 | involved in, IEA; IBA
- aspC (aspartate aminotransferase): acts upstream of or within, IGI with ilvE, tyrB PMID:15983 | involved in, IBA
